regulation of systemic arterial blood pressure by circulatory renin-angiotensin (GO:0001991)
Rattus norvegicus, miEAA, GO Annotations indirect mature

microRNAs (1):
rno-miR-155-5p
